Organism: Mus musculus (genes given as human orthologs)
Source: Harmonizome dataset MPO Gene-Phenotype Associations
Set type: phenotype
Association: gene-phenotype associations from phenotyping studies of knockout mice
Measurement: association by various assays depending on phenotype

Genes (9):
- NRG1 (neuregulin 1)
- NTRK2 (neurotrophic receptor tyrosine kinase 2)
- CHRD (chordin)
- ERBB3 (erb-b2 receptor tyrosine kinase 3)
- NTRK3 (neurotrophic receptor tyrosine kinase 3)
- BDNF (brain derived neurotrophic factor)
- NTF3 (neurotrophin 3)
- NTF4 (neurotrophin 4)
- PHOX2A (paired like homeobox 2A)

Gene list: small nodose ganglion
reduced size of the large group of sensory neuron cell bodies, anterior to the jugular vein, associated with the vagus nerve (tenth cranial nerve) (Mammalian Phenotype Ontology, MP_0001088)
Link: http://www.informatics.jax.org/searches/Phat.cgi?id=MP:0001088
